# CAMK2B (calcium/calmodulin dependent protein kinase II beta)

Organism: Homo sapiens
Source: KEA3, PhosphoNetworks.rawKSI library
Content: substrates found on protein microarrays (PhosphoNetworks)

Substrates (52):
- GNA12 (G protein subunit alpha 12)
- RIPK3 (receptor interacting serine/threonine kinase 3)
- KLHL25 (kelch like family member 25)
- MATR3 (matrin 3)
- HPCA (hippocalcin)
- KCNIP1 (potassium voltage-gated channel interacting protein 1)
- ZNF692 (zinc finger protein 692)
- CHEK2 (checkpoint kinase 2)
- PMS2P3 (PMS1 homolog 2, mismatch repair system component pseudogene 3)
- ZNF496 (zinc finger protein 496)
- DGCR8 (DGCR8 microprocessor complex subunit)
- ASAP3 (ArfGAP with SH3 domain, ankyrin repeat and PH domain 3)
- MDM4 (MDM4 regulator of p53)
- RPS6KA2 (ribosomal protein S6 kinase A2)
- CSTF2T (cleavage stimulation factor subunit 2 tau variant)
- ZNF655 (zinc finger protein 655)
- NOC2L (NOC2 like nucleolar associated transcriptional repressor)
- BMX (BMX non-receptor tyrosine kinase)
- PRKACB (protein kinase cAMP-activated catalytic subunit beta)
- ANKS1A (ankyrin repeat and sterile alpha motif domain containing 1A)
- ZBTB18 (zinc finger and BTB domain containing 18)
- PRKACA (protein kinase cAMP-activated catalytic subunit alpha)
- POLR1D (RNA polymerase I and III subunit D)
- HCFC2 (host cell factor C2)
- CDK9 (cyclin dependent kinase 9)
- LIG1 (DNA ligase 1)
- UHMK1 (U2AF homology motif kinase 1)
- MAPK8 (mitogen-activated protein kinase 8)
- LUZP1 (leucine zipper protein 1)
- ADIPOR2 (adiponectin receptor 2)
- CCM2 (CCM2 scaffold protein)
- PPIE (peptidylprolyl isomerase E)
- SNRNP70 (small nuclear ribonucleoprotein U1 subunit 70)
- CSRP3 (cysteine and glycine rich protein 3)
- EIF4B (eukaryotic translation initiation factor 4B)
- RAD51 (RAD51 recombinase)
- R3HDM2 (R3H domain containing 2)
- ANKRD1 (ankyrin repeat domain 1)
- SFMBT1 (Scm like with four mbt domains 1)
- MIS18BP1 (MIS18 binding protein 1)
- ATF6 (activating transcription factor 6)
- MAPK7 (mitogen-activated protein kinase 7)
- PRKD2 (protein kinase D2)
- MLX (MAX dimerization protein MLX)
- PRKCD (protein kinase C delta)
- ZHX1 (zinc fingers and homeoboxes 1)
- CLK1 (CDC like kinase 1)
- FGR (FGR proto-oncogene, Src family tyrosine kinase)
- AGER (advanced glycosylation end-product specific receptor)
- HIRIP3 (HIRA interacting protein 3)
- PPP1R13L (protein phosphatase 1 regulatory subunit 13 like)
- MT-CO1 (mitochondrially encoded cytochrome c oxidase I)
